# RCM-1

Organism: Homo sapiens
Source: Harmonizome dataset Sanger Dependency Map Cancer Cell Line Proteomics
Set type: cell line
Association: gene-cell line associations by differential expression of genes across cell lines
Measurement: protein expression by mass spectrometry

Higher abundance (97):
ABCB7 ACAD10 ACSL5 AIFM1 AK2 ARFGEF2 ARMC8 ASMTL ATP1A2 BCS1L BUB1B C1D CA2 CARM1 CCDC51 CIB1 CIP2A COA4 COL6A3 COQ3 COQ6 COQ7 CRYM CSTF2 CYB5B
DACH1 DHRS4 DIABLO DKC1 DLST ECHS1 EFNB1 EMD EXOC8 FHOD1 FXN HCCS HDHD3 HNRNPH2 HSCB HSD17B10 HSD17B8 HSPD1 HSPE1 HTRA2 IMMT IQCB1 IVD KDM1B KGD4
KLK6 KRT23 MGAT5 MIER1 MPST MRGBP MRPL57 MRPS11 MRPS28 MRPS33 MTIF2 NHP2 NLGN1 NOLC1 NOP10 NR4A2 NYX OSBPL9 PCBD2 PCK2 PDK3 PRDX3 PTCD3 PTRH1 PUS1
QRSL1 RANBP2 RAPH1 SLC27A3 SLC2A1 SNCG SNX33 SPTY2D1 SUCLA2 SUCLG1 SUMO1 SURF6 TIMCC TIMM10 TIMM8A TIMM9 TMLHE TMOD1 TST UQCC2 UTP14A WFS1

Lower abundance (100):
- RPS16 (ribosomal protein S16)
- COPS2 (COP9 signalosome subunit 2)
- NECAP2 (NECAP endocytosis associated 2)
- POLR2G (RNA polymerase II subunit G)
- RPL34 (ribosomal protein L34)
- EPS15L1 (epidermal growth factor receptor pathway substrate 15 like 1)
- RPL7 (ribosomal protein L7)
- RPS10 (ribosomal protein S10)
- NCAPG2 (non-SMC condensin II complex subunit G2)
- KIF5B (kinesin family member 5B)
- COPB2 (coat protein complex I subunit beta 2)
- RPS18 (ribosomal protein S18)
- BTF3L4 (basic transcription factor 3 like 4)
- RPL10A (ribosomal protein L10a)
- RPS19 (ribosomal protein S19)
- RPS15A (ribosomal protein S15a)
- ATP6V1C1 (ATPase H+ transporting V1 subunit C1)
- ITCH (itchy E3 ubiquitin protein ligase)
- PSMF1 (proteasome inhibitor subunit 1)
- PAXIP1 (PAX interacting protein 1)
- KIF2C (kinesin family member 2C)
- RPL30 (ribosomal protein L30)
- NACA (nascent polypeptide associated complex subunit alpha)
- PARP14 (poly(ADP-ribose) polymerase family member 14)
- MAP1S (microtubule associated protein 1S)
- ADK (adenosine kinase)
- WNK1 (WNK lysine deficient protein kinase 1)
- PPID (peptidylprolyl isomerase D)
- RPS7 (ribosomal protein S7)
- RPL23A (ribosomal protein L23a)
- AP1G1 (adaptor related protein complex 1 subunit gamma 1)
- NPLOC4 (NPL4 homolog, ubiquitin recognition factor)
- EIF2B3 (eukaryotic translation initiation factor 2B subunit gamma)
- CDC42 (cell division cycle 42)
- XAB2 (XPA binding protein 2)
- ARCN1 (archain 1 coat protein complex I subunit delta)
- AKAP13 (A-kinase anchoring protein 13)
- ACAP1 (ArfGAP with coiled-coil, ankyrin repeat and PH domains 1)
- EEF2 (eukaryotic translation elongation factor 2)
- PIN1 (peptidylprolyl cis/trans isomerase, NIMA-interacting 1)
- PAWR (pro-apoptotic WT1 regulator)
- RPL8 (ribosomal protein L8)
- NAP1L1 (nucleosome assembly protein 1 like 1)
- NEMF (nuclear export mediator factor)
- RPS13 (ribosomal protein S13)
- NMRK2 (nicotinamide riboside kinase 2)
- PPP2R2A (protein phosphatase 2 regulatory subunit Balpha)
- RPS2 (ribosomal protein S2)
- RPS3A (ribosomal protein S3A)
- DSTN (destrin, actin depolymerizing factor)
- RPS8 (ribosomal protein S8)
- RPL9 (ribosomal protein L9)
- YJU2 (YJU2 splicing factor homolog)
- RPS3 (ribosomal protein S3)
- CSDE1 (cold shock domain containing E1)
- FNTB (farnesyltransferase, CAAX box, subunit beta)
- PKLR (pyruvate kinase L/R)
- CENPQ (centromere protein Q)
- FTO (FTO alpha-ketoglutarate dependent dioxygenase)
- LIG1 (DNA ligase 1)
- CAP1 (cyclase associated actin cytoskeleton regulatory protein 1)
- RPL17 (ribosomal protein L17)
- UBA3 (ubiquitin like modifier activating enzyme 3)
- COMMD9 (COMM domain containing 9)
- EEF1G (eukaryotic translation elongation factor 1 gamma)
- RPS26 (ribosomal protein S26)
- ARHGAP1 (Rho GTPase activating protein 1)
- EIF2B4 (eukaryotic translation initiation factor 2B subunit delta)
- EIF3G (eukaryotic translation initiation factor 3 subunit G)
- VEZF1 (vascular endothelial zinc finger 1)
- RABIF (RAB interacting factor)
- LINC01205 (long independently transcribed non-coding RNA 1205)
- DDX6 (DEAD-box helicase 6)
- GSPT1 (G1 to S phase transition 1)
- MTMR1 (myotubularin related protein 1)
- CKAP5 (cytoskeleton associated protein 5)
- DYNLRB1 (dynein light chain roadblock-type 1)
- HPYR1 (Helicobacter pylori responsive 1)
- EEF1E1 (eukaryotic translation elongation factor 1 epsilon 1)
- ADH5 (alcohol dehydrogenase 5 (class III), chi polypeptide)
- GLA (galactosidase alpha)
- VPS4A (vacuolar protein sorting 4 homolog A)
- AP3S1 (adaptor related protein complex 3 subunit sigma 1)
- DYNC1LI1 (dynein cytoplasmic 1 light intermediate chain 1)
- SEZ6L2 (seizure related 6 homolog like 2)
- TUBB (tubulin beta class I)
- COX14 (cytochrome c oxidase assembly factor COX14)
- YWHAE (tyrosine 3-monooxygenase/tryptophan 5-monooxygenase activation protein epsilon)
- NAA20 (N-alpha-acetyltransferase 20, NatB catalytic subunit)
- EIF3H (eukaryotic translation initiation factor 3 subunit H)
- PRKACA (protein kinase cAMP-activated catalytic subunit alpha)
- HNRNPH1 (heterogeneous nuclear ribonucleoprotein H1)
- TUBA4B (tubulin alpha 4b)
- CCDC12 (coiled-coil domain containing 12)
- PLEKHG4 (pleckstrin homology and RhoGEF domain containing G4)
- LDHA (lactate dehydrogenase A)
- HOOK1 (hook microtubule tethering protein 1)
- RPS25 (ribosomal protein S25)
- DDR2 (discoidin domain receptor tyrosine kinase 2)
- LDHAL6B (lactate dehydrogenase A like 6B)

Link: https://cellmodelpassports.sanger.ac.uk/passports/SIDM00359
